regulation of mitotic spindle organization
Homo sapiens, Harmonizome dataset GO Biological Process Annotations

Any process that modulates the rate, frequency or extent of the assembly, arrangement of constituent parts, or disassembly of the microtubule spindle during a mitotic cell cycle. (Gene Ontology, GO_0060236)

Link: http://amigo.geneontology.org/amigo/term/GO:0060236
Set type: biological process
Association: gene-biological process associations from curated gene annotations
Measurement: association by literature curation

Genes (18):
VPS4B, CHMP2A, CHMP2B, PLK1, CCNB1, CHMP1B, TPR, SBDS, CHMP1A, PSRC1, PARP3, PKD1, CHMP5, PDCD6IP, CHMP4B, BORA, CHMP4C, TPX2
